cellular response to arsenite ion
Caenorhabditis elegans, Gene Ontology annotations

Any process that results in a change in state or activity of a cell (in terms of movement, secretion, enzyme production, gene expression, etc.) as a result of an arsenite ion stimulus.

Identifier: GO:1903843
Parent terms: is a cellular response to arsenic-containing substance; is a cellular response to oxygen-containing compound; is a response to arsenite ion
Aspect: biological process
Evidence codes: IMP mutant phenotype

Genes annotated directly (1):
- kgb-1 (GLH-binding kinase 1): involved in, IMP (happens during WBls:0000041) PMID:23352664
